# positive regulation of transferase activity (GO:0051347)

Organism: Caenorhabditis elegans
Source: WormEnrichr library GO Biological Process GeneRIF Predicted zscore
Set type: genes predicted for the term from their co-expression with genes already linked to it

Genes (200):
acs-13 aka-1 ani-2 apc-17 attf-3 B0511.12 bath-40 bris-1 C01F1.6 C06A1.4 C09D4.4 C10G11.6 C14B1.7 C27D9.1 C32D5.10 C50E3.5 cbd-1 cdc-48.1 cec-10 ced-3 cgh-1 chc-1 chs-1 cip-2A clk-2
cnk-1 cpb-3 cpg-1 crml-1 cyld-1 D1044.6 dab-1 daf-2 dagl-2 deps-1 dgk-4 dgtr-1 dhhc-8 dna-2 dock-11 eel-1 efa-6 egg-3 egg-6 F19B10.5 F20G4.2 F22G12.4 F23D12.2 F23H11.2 F25G6.9
F26F2.7 F26G1.1 F31F6.1 F31F6.2 F31F6.3 F41H10.3 F45F2.10 F55A12.5 F56C9.10 fnip-2 fzr-1 gex-3 gfat-1 gla-3 gld-3 gld-4 gldi-2 glp-1 gls-1 hmp-2 hrde-1 ikke-1 ima-2 inpp-4B ints-2
K12D12.5 kin-4 klp-19 lat-1 let-711 lin-36 lin-41 lin-45 lst-6 M01B12.4 M04F3.5 M106.2 maco-1 maph-1.2 mask-1 meg-1 memi-1 memi-2 memi-3 mex-1 mex-5 mip-2 mrck-1 mre-11 mrp-4
mrp-7 mtm-10 nhl-2 nos-1 nos-3 npp-12 npp-14 npp-7 npp-9 nte-1 num-1 oma-2 oops-1 osta-3 par-3 par-4 pdzd-8 pgap-1 phkb-1 pifk-1A pigw-1 pipp-4P pis-1 plx-1 pod-1
pqn-20 pqn-87 psme-4 ptc-1 ptr-2 puf-10 puf-11 puf-3 puf-5 puf-6 puf-7 puf-8 pup-2 R06C7.2 R119.1 rad-54.L rbc-2 reps-1 rev-3 rict-1 rin-1 rme-2 rmh-1 rnp-8 rskn-1
rtel-1 scpr-1 sec-16A.1 sel-5 sep-1 slmp-1 snf-6 spn-4 sqv-5 sumv-1 sur-2 T11G6.5 T23B12.6 tat-3 tbc-20 tol-1 top-3B trcs-2 ttc-17 uba-1 ubxn-3 ufd-3 unc-40 unc-71 usip-1
usp-4 usp28 vab-1 vps-35 wago-1 wago-4 wdr-20 xnd-1 Y41D4B.4 Y48G1C.8 Y50D7A.8 Y55B1AR.2 Y56A3A.16 Y57A10A.31 Y59A8B.21 Y65A5A.2 Y71F9B.6 zif-1 ZK688.5 znf-236 ztf-20 zwl-1 zyg-11 zyg-8 zyg-9
